Gene list: HP_HEMIPLEGIA
Species: Homo sapiens
Database: MSigDB 2026.2.Hs, Human Phenotype Ontology
Description: Hemiplegia. Paralysis (complete loss of muscle function) in the arm, leg, and in some cases the face on one side of the body. [https://orcid.org/0000-0002-0736-9199]
Exact source: HP:0002301

Members (47):
NOTCH3, SLC2A1, CTC1, TMEM216, GNAQ, SCN8A, DOCK8, MT-TL2, STAT4, FUCA1, SCN1A, PRTN3, ATP1A2, PRF1, HLA-DPA1, SLC1A3, TBC1D24, TM2D3, COQ2, SUOX, KRAS, GNB1, FGFR1, ARX, HLA-DPB1,
ADSL, SNORD118, SCN5A, RHOBTB2, CTLA4, SPP1, MT-CYB, APTX, COL4A2, PRRT2, SCN2A, ATP1A3, SAT1, SMARCAL1, ADA2, GALC, CPLX1, IRAK1, PTPN22, NPPA, CACNA1A, COL4A1
